positive regulation of rRNA processing
Homo sapiens, Harmonizome dataset GO Biological Process Annotations 2023

Link: http://amigo.geneontology.org/amigo/term/GO_2000234
Set type: biological process
Association: gene-biological process associations from curated gene annotations
Measurement: association by literature curation

Genes (10):
- WDR43 (WD repeat domain 43)
- BUD23 (BUD23 rRNA methyltransferase and ribosome maturation factor)
- TRMT112 (tRNA methyltransferase activator subunit 11-2)
- HEATR1 (HEAT repeat containing 1)
- RIOK1 (RIO kinase 1)
- DIMT1 (DIM1 rRNA methyltransferase and ribosome maturation factor)
- UTP15 (UTP15 small subunit processome component)
- RIOK2 (RIO kinase 2)
- WDR75 (WD repeat domain 75)
- SIRT7 (sirtuin 7)
